response to cold
Xenopus tropicalis, Gene Ontology annotations

Any process that results in a change in state or activity of a cell or an organism (in terms of movement, secretion, enzyme production, gene expression, etc.) as a result of a cold stimulus, a temperature stimulus below the optimal temperature for that organism.

Identifier: GO:0009409
Parent terms: is a response to stress; is a response to temperature stimulus
Child terms with annotated genes: cellular response to cold (1)
Aspect: biological process
Evidence codes: IBA biological aspect of ancestor; ISS sequence or structural similarity

Genes annotated directly (1):
- cirbp (cold inducible RNA binding protein): acts upstream of or within, ISS

Genes annotated directly: involved in, IBA (4):
- slc25a27 (solute carrier family 25 member 27)
- ucp1 (uncoupling protein 1)
- ucp2 (uncoupling protein 2 (mitochondrial, proton carrier))
- ucp3 (uncoupling protein 3 (mitochondrial, proton carrier))

Further genes annotated to more specific terms (1):
foxo1
